Organism: Mus musculus
Source: Gene Ontology annotations
Aspect: molecular function
Evidence codes: IEA electronic annotation; ISO sequence orthology; ISS sequence or structural similarity

Genes annotated directly (1):
- Vdr (vitamin D (1,25-dihydroxyvitamin D3) receptor): enables, ISO; IEA

Complexes and other annotated entities (1):
- RXRbeta-VDR nuclear hormone receptor complex: enables, ISS

GO term: calcitriol binding
Binding to calcitriol. Calcitriol (1,25-dihydroxycholecalciferol) is the hormonally active form of vitamin D3.
Identifier: GO:1902098
Synonyms: 1,25-dihydroxycholecalciferol binding; 1,25-dihydroxyvitamin D3 binding; 1alpha,25(OH)2 vitamin D3 binding; 1alpha,25(OH)2D3 binding; 1alpha,25-dihydroxycholecalciferol binding; 1alpha,25-dihydroxyvitamin D3 binding
Parent terms: is a D3 vitamins binding
